Gene set: carcinoma, hepatocellular; diabetes complications; diabetes mellitus; inflammation; liver neoplasms
Species: Homo sapiens
Database: Harmonizome dataset GAD Gene-Disease Associations
Description: disease cluster belonging to disease group cancer (Genetic Association Database)
Set type: disease
Association: gene-disease associations curated from genetic association studies
Measurement: genetic association by data aggregation from genome-wide association and other genetic association studies

Genes (8):
- IFNG (interferon gamma)
- IL10 (interleukin 10)
- IL12A (interleukin 12A)
- IL18 (interleukin 18)
- IL2 (interleukin 2)
- IL4 (interleukin 4)
- IL6 (interleukin 6)
- TNF (tumor necrosis factor)
